Phenotype: abnormally neoplastic epidermis
Species: Xenopus tropicalis
Database: Xenbase phenotype annotations
Description: Abnormal(ly) neoplastic of epidermis (Temporary definition).
Identifier: XPO:0115316

Genes whose perturbation gives this phenotype (1):
- id3 (inhibitor of DNA binding 3, HLH protein): morpholino injection PMID:14745953
